Organism: Homo sapiens
Source: Enrichr library Rummagene transcription factors
Set type: gene sets mined from supplementary tables of open-access papers
Resource: https://rummagene.com/

Genes (148):
AMH ANGPT1 ANGPT2 ANGPTL1 AREG BDNF BMP10 BMP15 BMP2 BMP3 BMP4 BMP5 BMP6 BMP7 BTC CNTF COL1A1 COL1A2 COL3A1 COL4A1 COL4A2 COL4A5 COL5A2 COL5A3 COL6A1
COL6A2 CSF1 CSF2 CSF3 CTF1 DLK1 DLL1 DLL3 DLL4 EFNA1 EFNA2 EFNA3 EFNA4 EFNA5 EFNB1 EFNB2 EFNB3 EGF EPO EREG FGF1 FGF10 FGF11 FGF12 FGF13
FGF14 FGF16 FGF17 FGF18 FGF19 FGF2 FGF3 FGF4 FGF5 FGF6 FGF7 FGF8 FGF9 FLT3LG FN1 HGF IFNA1 IFNA10 IFNA13 IFNA14 IFNA16 IFNA17 IFNA2 IFNA21 IFNA4
IFNA5 IFNA6 IFNA7 IFNA8 IFNB1 IFNG IGF1 IGF2 IGFBP3 IL10 IL11 IL12A IL12B IL13 IL15 IL16 IL18 IL1A IL1B IL1RN IL2 IL3 IL4 IL5 IL6
IL7 IL9 INHA INHBA INHBB INHBC INS JAG1 JAG2 LAMA2 LAMA4 LAMA5 LAMB1 LAMB2 LAMC1 LAMC3 LEP LIF LTA LTB MDK MST1 MST1L NRG1 NTF3
OSM PDGFA PDGFB PGF PTN SPP1 TGFA TGFB1 TGFB2 TGFB3 THPO TNF TNFSF10 TNFSF11 TNFSF14 TNFSF18 TNFSF4 TNFSF8 TNFSF9 VCAN VEGFB VEGFC VEGFD

Set: PMC9974099-jci-133-147087-s013.xlsx-Receptor GBM Ligand GSC-Unnamed 1 GSC
Study: PMC9974099
